Organism: Homo sapiens
Source: DSigDB
Evidence: approved drug, PubChem bioassay activity

Targets (2):
- ADRB2 (adrenoceptor beta 2)
- ADRB1 (adrenoceptor beta 1)

Compound: Levobunolol HCl
